Set: kif3a
Species: Homo sapiens
Database: Harmonizome dataset GeneRIF Biological Term Annotations
Description: kinesin family member 3A.  (NCBI Entrez Gene Database, 11127)
Set type: biological term
Association: gene-biological term associations from literature-supported statements describing functions of genes
Measurement: association by literature curation

Genes (9):
ACTL9, AP3B1, DCTN1, KIF3A, OFD1, OVOL1, PPM1F, SLC22A4, SLC22A5
